Organism: Homo sapiens
Source: Harmonizome dataset HPO Gene-Disease Associations
Set type: phenotype
Association: gene-phenotype associations by mapping disease genes to disease phenotypes
Measurement: association by data aggregation

Genes (46):
- ABCC6 (ATP binding cassette subfamily C member 6)
- B3GALNT2 (beta-1,3-N-acetylgalactosaminyltransferase 2)
- BMPER (BMP binding endothelial regulator)
- COL11A1 (collagen type XI alpha 1 chain)
- DDR2 (discoidin domain receptor tyrosine kinase 2)
- DLL3 (delta like canonical Notch ligand 3)
- FBN1 (fibrillin 1)
- FGFR2 (fibroblast growth factor receptor 2)
- FKRP (fukutin related protein)
- FKTN (fukutin)
- FLNA (filamin A)
- FRAS1 (Fraser extracellular matrix complex subunit 1)
- FREM2 (FRAS1 related extracellular matrix 2)
- FUZ (fuzzy planar cell polarity protein)
- GMPPB (GDP-mannose pyrophosphorylase B)
- GPSM2 (G protein signaling modulator 2)
- GRIP1 (glutamate receptor interacting protein 1)
- H19 (H19 imprinted maternally expressed transcript)
- HES7 (hes family bHLH transcription factor 7)
- IGF2 (insulin like growth factor 2)
- INPP5E (inositol polyphosphate-5-phosphatase E)
- KCNQ1OT1 (KCNQ1 opposite strand/antisense transcript 1)
- LARGE1 (LARGE xylosyl- and glucuronyltransferase 1)
- LFNG (LFNG O-fucosylpeptide 3-beta-N-acetylglucosaminyltransferase)
- MESP2 (mesoderm posterior bHLH transcription factor 2)
- NRAS (NRAS proto-oncogene, GTPase)
- NSDHL (NAD(P) dependent 3-beta-hydroxysteroid dehydrogenase NSDHL)
- OFD1 (OFD1 centriole and centriolar satellite protein)
- PAX3 (paired box 3)
- POMGNT1 (protein O-linked mannose N-acetylglucosaminyltransferase 1 (beta 1,2-))
- POMT1 (protein O-mannosyltransferase 1)
- POMT2 (protein O-mannosyltransferase 2)
- PORCN (porcupine O-acyltransferase)
- PTCH1 (patched 1)
- PTCH2 (patched 2)
- SC5D (sterol-C5-desaturase)
- SHANK3 (SH3 and multiple ankyrin repeat domains 3)
- SMAD3 (SMAD family member 3)
- SUFU (SUFU negative regulator of hedgehog signaling)
- TGFB2 (transforming growth factor beta 2)
- TMEM216 (transmembrane protein 216)
- VANGL1 (VANGL planar cell polarity protein 1)
- VANGL2 (VANGL planar cell polarity protein 2)
- WNT7A (Wnt family member 7A)
- XPNPEP3 (X-prolyl aminopeptidase 3)
- ZSWIM6 (zinc finger SWIM-type containing 6)

Gene set: abnormality of the meninges
An abnormality of the Meninges, including any abnormality of the Dura mater, the Arachnoid mater, and the Pia mater. (Human Phenotype Ontology, HP_0010651)
Link: http://compbio.charite.de/hpoweb/showterm?id=HP:0010651
